ZBP1(DAI) mediated induction of type I IFNs
Homo sapiens, Harmonizome dataset Reactome Pathways

Link: http://www.reactome.org/PathwayBrowser/#/R-HSA-1606322
Set type: pathway
Association: protein-pathway associations from curated pathways
Measurement: association by literature curation

Genes (26):
- RIPK3 (receptor interacting serine/threonine kinase 3)
- CHUK (component of inhibitor of nuclear factor kappa B kinase complex)
- NFKB1 (nuclear factor kappa B subunit 1)
- IKBKB (inhibitor of nuclear factor kappa B kinase subunit beta)
- RELA (RELA proto-oncogene, NF-kB subunit)
- S100A12 (S100 calcium binding protein A12)
- STING1 (stimulator of interferon response cGAMP interactor 1)
- S100B (S100 calcium binding protein B)
- MYD88 (MYD88 innate immune signal transduction adaptor)
- DTX4 (deltex E3 ubiquitin ligase 4)
- TICAM1 (TIR domain containing adaptor molecule 1)
- IRF3 (interferon regulatory factor 3)
- IKBKG (inhibitor of nuclear factor kappa B kinase regulatory subunit gamma)
- NFKBIA (NFKB inhibitor alpha)
- NLRP4 (NLR family pyrin domain containing 4)
- ZBP1 (Z-DNA binding protein 1)
- NFKBIB (NFKB inhibitor beta)
- TBK1 (TANK binding kinase 1)
- APP (amyloid beta precursor protein)
- DHX9 (DExH-box helicase 9)
- HMGB1 (high mobility group box 1)
- AGER (advanced glycosylation end-product specific receptor)
- SAA1 (serum amyloid A1)
- NFKB2 (nuclear factor kappa B subunit 2)
- TLR3 (toll like receptor 3)
- RIPK1 (receptor interacting serine/threonine kinase 1)
